Organism: Homo sapiens
Source: Enrichr library GlyGen Glycosylated Proteins 2022
Set type: proteins carrying a glycan
Resource: https://www.glygen.org/

Genes (12):
ATRN, AZGP1, C3, CD14, EGF, ITIH4, LGALS3BP, LPO, LTF, MPO, PIGR, TNC

Gene set: G82020ZR
